cupric reductase (NADH) activity
Candida tropicalis MYA-3404, Gene Ontology annotations

Catalysis of the reaction: 2 Cu2+ + NADH = 2 Cu+ + H+ + NAD+.

Identifier: GO:0008823
Parent terms: is a oxidoreductase activity, acting on metal ions, NAD or NADP as acceptor
Aspect: molecular function
Evidence codes: IEA electronic annotation

Genes annotated directly (2):
- CTRG_03059 (ferric reductase family protein): enables, IEA
- CTRG_03909 (uncharacterized protein): enables, IEA
